Organism: Homo sapiens
Source: miEAA, miRWalk GO mature

microRNAs (9):
- hsa-miR-128-3p
- hsa-miR-148b-3p
- hsa-miR-181a-5p
- hsa-miR-192-5p
- hsa-miR-204-5p
- hsa-miR-215-5p
- hsa-miR-26b-5p
- hsa-miR-335-5p
- hsa-miR-92a-3p

microRNA set: GO0003150 muscular septum morphogenesis
